Disease: Peripheral Nerve Injuries
Species: Homo sapiens
Database: Rat Genome Database disease ontology annotations
Description: Injuries to the PERIPHERAL NERVES.
Identifier: DOID:9001240
Synonyms: Peripheral Nerve Injury
Parent terms: is a peripheral nervous system disease; is a Nerve Injuries; is a Nervous System Trauma
Evidence codes: EXP inferred from experiment; IDA direct assay; IEP expression pattern; IMP mutant phenotype; ISO sequence orthology

Genes annotated directly (43):
- MMP3 (matrix metallopeptidase 3): ISO PMID:17027671
- DAG1 (dystroglycan 1): ISO PMID:16254495
- NOG (noggin): treatment, ISO PMID:17258709
- HTR7 (5-hydroxytryptamine receptor 7): ISO PMID:21693130
- RUNX2 (RUNX family transcription factor 2): ISO PMID:34902518
- ERBB2 (erb-b2 receptor tyrosine kinase 2): ameliorates, ISO PMID:23437108
- TNF (tumor necrosis factor): ISO PMID:19543754; ISO PMID:24845379
- KCNB1 (potassium voltage-gated channel subfamily B member 1): ISO PMID:24355600
- L1CAM (L1 cell adhesion molecule): ISO PMID:17640175; ISO PMID:21376041
- AGER (advanced glycosylation end-product specific receptor): EXP from CTD PMID:25014009
- MIR96 (microRNA 96): ISO PMID:19699278
- TRPA1 (transient receptor potential cation channel subfamily A member 1): ISO PMID:18514429
- EPHB2 (EPH receptor B2): ISO PMID:32149862
- SERPINF1 (serpin family F member 1): ISO PMID:22300381
- NGFR (nerve growth factor receptor): ISO PMID:22302815 | treatment, ISO PMID:22669154
- IL6R (interleukin 6 receptor): ISO PMID:21492407
- BDNF (brain derived neurotrophic factor): ISO PMID:11425916; ISO PMID:23466809; ISO PMID:32822705
- GH1 (growth hormone 1): treatment, IDA PMID:21945950
- IL18 (interleukin 18): ISO PMID:23000553
- HSPA5 (heat shock protein family A (Hsp70) member 5): ISO PMID:21940431
- APOA4 (apolipoprotein A4): ISO PMID:2120218
- PTGS1 (prostaglandin-endoperoxide synthase 1): disease progression, ISO PMID:14576556
- IRF5 (interferon regulatory factor 5): ISO PMID:29927790
- PROCR (protein C receptor): ISO PMID:27771530
- APOE (apolipoprotein E): IDA PMID:20406857; ISO PMID:2419900
- PLAU (plasminogen activator, urokinase): ISO PMID:22300381
- NGF (nerve growth factor): ISO PMID:11425916 | treatment, IMP PMID:22669154; ISO PMID:27392124
- HHIP (hedgehog interacting protein): ISO PMID:19515211
- REG3A (regenerating family member 3 alpha): ISO PMID:15896308
- CCL2 (C-C motif chemokine ligand 2): ISO PMID:22466130
- IL6 (interleukin 6): ISO PMID:21492407
- P2RX4 (purinergic receptor P2X 4): sexual dimorphism, ISO PMID:29927790
- CHRNA5 (cholinergic receptor nicotinic alpha 5 subunit): ISO PMID:15652389
- CBL (Cbl proto-oncogene): ISO PMID:30021515
- CHL1 (cell adhesion molecule L1 like): ISO PMID:21452236
- SHH (sonic hedgehog signaling molecule): ISO PMID:22994531
- CBLB (Cbl proto-oncogene B): ISO PMID:30021515
- MMP7 (matrix metallopeptidase 7): ISO PMID:17027671
- PTGS2 (prostaglandin-endoperoxide synthase 2): IEP PMID:14871450; ISO PMID:14871450
- NTS (neurotensin): ISO PMID:8866516
- ANK3 (ankyrin 3): ISO PMID:10915577
- IL1B (interleukin 1 beta): ISO PMID:23121415
- CAPN2 (calpain 2): ISO PMID:25150005
